Regulator (lncRNA or gene): NONRATG019935.2
Species: Homo sapiens
Database: LncTarD

Positively regulated targets (1):
- TP53 (tumor protein p53): Septic acute kidney injury, apoptosis process(+);; PMID 34719669
